Gene set: HP_ABNORMAL_CIRCULATING_VITAMIN_K_CONCENTRATION
Species: Homo sapiens
Database: MSigDB 2026.2.Hs, Human Phenotype Ontology
Description: Abnormal circulating vitamin K concentration. The concentration of vitamin K in the blood circulation is outside the limits of normal. []
Exact source: HP:0100831

Members (13):
MST1, DZIP1L, TCF4, SBDS, PKHD1, SEMA4D, GPR35, HLA-DQB1, DNAJC21, AMACR, TJP2, EFL1, HLA-DQA1
